GO term: ATP-dependent diacylglycerol kinase activity
Species: Dictyostelium discoideum
Database: Gene Ontology annotations
Description: Catalysis of the reaction: a 1,2-diacyl-sn-glycerol + ATP = a 1,2-diacyl-sn-glycero-3-phosphate + ADP + H+.
Identifier: GO:0004143
Synonyms: diacylglycerol kinase activity (ATP)
Parent terms: is a lipid kinase activity; is a phosphotransferase activity, alcohol group as acceptor
Aspect: molecular function
Evidence codes: IBA biological aspect of ancestor; IDA direct assay; IEA electronic annotation

Genes annotated directly (2):
- DDB_G0285681 (hypothetical protein): enables, IEA
- dgkA (diacylglycerol kinase): enables, IDA PMID:12296770; IDA PMID:12952069; IDA PMID:16042397; IDA PMID:16854454; 2 more
